Pathway: glycosaminoglycan degradation pathway
Species: Rattus norvegicus
Database: Rat Genome Database Pathway Ontology annotations
Description: Those metabolic reactions involved in the degradation of glycosaminoglycans.
Identifier: PW:0001154
Parent terms: is a glycosaminoglycan metabolic pathway
Evidence codes: IEA electronic annotation

Genes annotated directly: IEA from KEGG (17):
Arsb Galns Glb1 Gns Gusb Hexa Hexb Hpse Hpse2 Hyal1 Hyal2 Hyal3 Hyal4 Hyal5 Hyal6 Ids Spam1
